Organism: Homo sapiens
Source: miEAA, NPInter mature

microRNAs (3):
- hsa-miR-135b-5p
- hsa-miR-296-3p
- hsa-miR-299-3p

microRNA set: CTA-250D10.23
